Transcription factor: CRTC1 (CREB regulated transcription coactivator 1)
Species: Homo sapiens
Database: TFLink, small-scale evidence

Targets (1):
- PPARGC1A (PPARG coactivator 1 alpha): inferred by curator [TRRUST]; PMID 10893434, 29087512
